GO term: antigen processing and presentation of peptide antigen
Species: Mus musculus
Database: Gene Ontology annotations
Description: The process in which an antigen-presenting cell expresses peptide antigen in association with an MHC protein complex on its cell surface, including proteolysis and transport steps for the peptide antigen both prior to and following assembly with the MHC protein complex. The peptide antigen is typically, but not always, processed from an endogenous or exogenous protein.
Identifier: GO:0048002
Synonyms: antigen presentation, peptide antigen; peptide antigen processing and presentation
Parent terms: is a antigen processing and presentation
Child terms with annotated genes: antigen processing and presentation of peptide antigen via MHC class Ib (28); antigen processing and presentation of peptide antigen via MHC class I (47); antigen processing and presentation of exogenous peptide antigen (32); antigen processing and presentation of endogenous peptide antigen (32); antigen processing and presentation of peptide antigen via MHC class II (23); peptide antigen assembly with MHC protein complex (17); peptide antigen transport (1); peptide antigen stabilization (1)
Aspect: biological process
Evidence codes: IDA direct assay; IEA electronic annotation; IMP mutant phenotype; ISO sequence orthology

Genes annotated directly (5):
- H2-Ab1 (histocompatibility 2, class II antigen A, beta 1): acts upstream of or within, IDA PMID:11069069
- Ctsl (cathepsin L): involved in, IMP PMID:12021314; IMP PMID:9545226
- Ctss (cathepsin S): involved in, IEA; ISO
- H2-Aa (histocompatibility 2, class II antigen A, alpha): acts upstream of or within, IDA PMID:11069069
- Slc11a1 (solute carrier family 11 (proton-coupled divalent metal ion transporters), member 1): acts upstream of or within, IMP PMID:17620357

Further genes annotated to more specific terms (64):
- H2-M10.1 (histocompatibility 2, M region locus 10.1)
- H2-Eb1 (histocompatibility 2, class II antigen E beta)
- Cd74 (CD74 antigen (invariant polypeptide of major histocompatibility complex, class II antigen-associated))
- H2-L (histocompatibility 2, D region locus L)
- Fcgr2b (Fc receptor, IgG, low affinity IIb)
- B2m (beta-2 microglobulin)
- Lgmn (legumain)
- Traf6 (TNF receptor-associated factor 6)
- Raet1a (retinoic acid early transcript 1, alpha)
- Ctse (cathepsin E)
- H2-Q8 (histocompatibility 2, Q region locus 8)
- Pdia3 (protein disulfide isomerase associated 3)
- H2-Q6 (histocompatibility 2, Q region locus 6)
- H2-Ea (histocompatibility 2, class II antigen E alpha)
- Ifi30 (interferon gamma inducible protein 30)
- Mfsd6 (major facilitator superfamily domain containing 6)
- H2-T24 (histocompatibility 2, T region locus 24)
- Raet1b (retinoic acid early transcript beta)
- Unc93b1 (unc-93 homolog B1, TLR signaling regulator)
- Azgp1 (alpha-2-glycoprotein 1, zinc)
- Marchf8 (membrane associated ring-CH-type finger 8)
- Raet1c (retinoic acid early transcript gamma)
- H2-DMa (histocompatibility 2, class II, locus DMa)
- H2-D1 (histocompatibility 2, D region locus 1)
- Clec4a2 (C-type lectin domain family 4, member a2)
- Tapbpl (TAP binding protein-like)
- H2-Oa (histocompatibility 2, O region alpha locus)
- Pikfyve (phosphoinositide kinase, FYVE type zinc finger containing)
- Raet1d (retinoic acid early transcript delta)
- H2-M1 (histocompatibility 2, M region locus 1)
- H2-T3 (histocompatibility 2, T region locus 3)
- H60b (histocompatibility 60b)
- H2-M2 (histocompatibility 2, M region locus 2)
- Raet1e (retinoic acid early transcript 1E)
- Clec4a3 (C-type lectin domain family 4, member a3)
- Clec4a4 (C-type lectin domain family 4, member a4)
- Mpeg1 (macrophage expressed gene 1)
- Tap2 (transporter 2, ATP-binding cassette, sub-family B (MDR/TAP))
- H2-Q7 (histocompatibility 2, Q region locus 7)
- H2-DMb1 (histocompatibility 2, class II, locus Mb1)
- H2-M11 (histocompatibility 2, M region locus 11)
- Calr (calreticulin)
- Ap3b1 (adaptor-related protein complex 3, beta 1 subunit)
- H2-T23 (histocompatibility 2, T region locus 23)
- H2-Q9 (histocompatibility 2, Q region locus 9)
- Fcgr1 (Fc receptor, IgG, high affinity I)
- Tapbp (TAP binding protein)
- Clec4a1 (C-type lectin domain family 4, member a1)
- Erap1 (endoplasmic reticulum aminopeptidase 1)
- Bag6 (BCL2-associated athanogene 6)
- Get3 (guided entry of tail-anchored proteins factor 3, ATPase)
- Marchf1 (membrane associated ring-CH-type finger 1)
- H2-Ob (histocompatibility 2, O region beta locus)
- Fcgr3 (Fc receptor, IgG, low affinity III)
- Fcer1g (Fc receptor, IgE, high affinity I, gamma polypeptide)
- H2-T5 (histocompatibility 2, T region locus 5)
- H2-M9 (histocompatibility 2, M region locus 9)
- Ide (insulin degrading enzyme)
- Tap1 (transporter 1, ATP-binding cassette, sub-family B (MDR/TAP))
- H2-M3 (histocompatibility 2, M region locus 3)
- H2-Q10 (histocompatibility 2, Q region locus 10)
- H2-DMb2 (histocompatibility 2, class II, locus Mb2)
- H2-K1 (histocompatibility 2, K1, K region)
- H60c (histocompatibility 60c)
